Organism: Danio rerio
Source: Gene Ontology annotations
Aspect: biological process
Evidence codes: IBA biological aspect of ancestor; IEA electronic annotation; IMP mutant phenotype

Genes annotated directly (5):
- bcl9l (bcl9 like): involved in, IBA
- ldlrad4a (low density lipoprotein receptor class A domain containing 4a): involved in, IEA; IBA
- ldlrad4b (low density lipoprotein receptor class A domain containing 4b): involved in, IEA; IBA
- ppm1bb (protein phosphatase, Mg2+/Mn2+ dependent, 1Bb): acts upstream of or within, IMP PMID:16751101
- tdp2b (tyrosyl-DNA phosphodiesterase 2b): acts upstream of or within, IMP PMID:18039968

GO term: negative regulation of transforming growth factor beta receptor signaling pathway
Any process that stops, prevents, or reduces the frequency, rate or extent of any TGF-beta receptor signaling pathway.
Identifier: GO:0030512
Synonyms: down regulation of transforming growth factor beta receptor signaling pathway; down-regulation of transforming growth factor beta receptor signaling pathway; downregulation of transforming growth factor beta receptor signaling pathway; negative regulation of TGF-beta receptor signaling pathway; negative regulation of TGFbeta receptor signaling pathway; negative regulation of transforming growth factor beta receptor signalling pathway
Parent terms: is a regulation of transforming growth factor beta receptor signaling pathway; is a negative regulation of transmembrane receptor protein serine/threonine kinase signaling pathway
Regulates: negatively regulates transforming growth factor beta receptor signaling pathway
